Gene list: vimentin
Species: Homo sapiens
Database: Harmonizome dataset GeneRIF Biological Term Annotations
Description: A type of intermediate filament, typically made up of one or more of the proteins vimentin, desmin, glial fibrillary acidic protein (GFAP), and peripherin. Unlike the keratins, the type III proteins can form both homo- and heteropolymeric IF filaments. (Gene Ontology, GO_0045098)
Set type: biological term
Association: gene-biological term associations from literature-supported statements describing functions of genes
Measurement: association by literature curation

Genes (137):
- A1BG (alpha-1-B glycoprotein)
- ACTA2 (actin alpha 2, smooth muscle)
- ACTG1 (actin gamma 1)
- AHSG (alpha 2-HS glycoprotein)
- AKT1 (AKT serine/threonine kinase 1)
- ALOX15 (arachidonate 15-lipoxygenase)
- ANXA2 (annexin A2)
- ARF1 (ARF GTPase 1)
- ATP5F1B (ATP synthase F1 subunit beta)
- AXL (AXL receptor tyrosine kinase)
- BATF2 (basic leucine zipper ATF-like transcription factor 2)
- BIRC5 (baculoviral IAP repeat containing 5)
- BRAF (B-Raf proto-oncogene, serine/threonine kinase)
- BRCA1 (BRCA1 DNA repair associated)
- CASP3 (caspase 3)
- CASP8 (caspase 8)
- CD34 (CD34 molecule)
- CD4 (CD4 molecule)
- CD44 (CD44 molecule (IN blood group))
- CDH1 (cadherin 1)
- CDH2 (cadherin 2)
- CDH3 (cadherin 3)
- CHGA (chromogranin A)
- CLDN1 (claudin 1)
- CLEC7A (C-type lectin domain containing 7A)
- COL1A1 (collagen type I alpha 1 chain)
- COL1A2 (collagen type I alpha 2 chain)
- CRYAB (crystallin alpha B)
- CSF2 (colony stimulating factor 2)
- CTNNB1 (catenin beta 1)
- DAB2IP (DAB2 interacting protein)
- DES (desmin)
- E2F1 (E2F transcription factor 1)
- EEF1G (eukaryotic translation elongation factor 1 gamma)
- ENG (endoglin)
- EPHB4 (EPH receptor B4)
- ERBB2 (erb-b2 receptor tyrosine kinase 2)
- F13A1 (coagulation factor XIII A chain)
- FLNA (filamin A)
- FMR1 (fragile X messenger ribonucleoprotein 1)
- FOSL1 (FOS like 1, AP-1 transcription factor subunit)
- FOXJ2 (forkhead box J2)
- FSCN1 (fascin actin-bundling protein 1)
- GFAP (glial fibrillary acidic protein)
- GRK3 (G protein-coupled receptor kinase 3)
- GSN (gelsolin)
- HDAC1 (histone deacetylase 1)
- HDAC6 (histone deacetylase 6)
- HIPK2 (homeodomain interacting protein kinase 2)
- HLA-DRB1 (major histocompatibility complex, class II, DR beta 1)
- HMGA2 (high mobility group AT-hook 2)
- HSPA5 (heat shock protein family A (Hsp70) member 5)
- IL15 (interleukin 15)
- IMMTP1 (inner membrane mitochondrial protein pseudogene 1)
- ITGA2 (integrin subunit alpha 2)
- ITGA5 (integrin subunit alpha 5)
- ITGB1 (integrin subunit beta 1)
- ITPR1 (inositol 1,4,5-trisphosphate receptor type 1)
- KLF8 (KLF transcription factor 8)
- KLRB1 (killer cell lectin like receptor B1)
- KRT18 (keratin 18)
- KRT8 (keratin 8)
- LMNA (lamin A/C)
- MAPK1 (mitogen-activated protein kinase 1)
- MAPK3 (mitogen-activated protein kinase 3)
- MBD1 (methyl-CpG binding domain protein 1)
- MCL1 (MCL1 apoptosis regulator, BCL2 family member)
- MEN1 (menin 1)
- MGMT (O-6-methylguanine-DNA methyltransferase)
- MICAL1 (microtubule associated monooxygenase, calponin and LIM domain containing 1)
- MIR138-1 (microRNA 138-1)
- MIR148A (microRNA 148a)
- MIR30A (microRNA 30a)
- MIR378A (microRNA 378a)
- MKI67 (marker of proliferation Ki-67)
- MLH1 (mutL homolog 1)
- MMP14 (matrix metallopeptidase 14)
- MMP25 (matrix metallopeptidase 25)
- MTHFD2 (methylenetetrahydrofolate dehydrogenase (NADP+ dependent) 2, methenyltetrahydrofolate cyclohydrolase)
- NCAM1 (neural cell adhesion molecule 1)
- NCR1 (natural cytotoxicity triggering receptor 1)
- NDE1 (nudE neurodevelopment protein 1)
- NES (nestin)
- NFKB1 (nuclear factor kappa B subunit 1)
- NKX2-1 (NK2 homeobox 1)
- NOD2 (nucleotide binding oligomerization domain containing 2)
- NOTCH1 (notch receptor 1)
- NR3C1 (nuclear receptor subfamily 3 group C member 1)
- OCLN (occludin)
- OGT (O-linked N-acetylglucosamine (GlcNAc) transferase)
- OSBP2 (oxysterol binding protein 2)
- PADI2 (peptidyl arginine deiminase 2)
- PECAM1 (platelet and endothelial cell adhesion molecule 1)
- PIAS3 (protein inhibitor of activated STAT 3)
- PLA2G2A (phospholipase A2 group IIA)
- PLEC (plectin)
- PLK1 (polo like kinase 1)
- POLR2C (RNA polymerase II subunit C)
- PRKCA (protein kinase C alpha)
- PRKCB (protein kinase C beta)
- PRKCE (protein kinase C epsilon)
- PRKCZ (protein kinase C zeta)
- PTK2 (protein tyrosine kinase 2)
- PTP4A3 (protein tyrosine phosphatase 4A3)
- PTTG1 (PTTG1 regulator of sister chromatid separation, securin)
- PTTG2 (pituitary tumor-transforming 2)
- RAB9A (RAB9A, member RAS oncogene family)
- RACK1 (receptor for activated C kinase 1)
- RUNX3 (RUNX family transcription factor 3)
- SCRIB (scribble planar cell polarity protein)
- SERPINF1 (serpin family F member 1)
- SMAD2 (SMAD family member 2)
- SMTN (smoothelin)
- SNAI1 (snail family transcriptional repressor 1)
- SNAI2 (snail family transcriptional repressor 2)
- SOX2 (SRY-box transcription factor 2)
- SP1 (Sp1 transcription factor)
- SRC (SRC proto-oncogene, non-receptor tyrosine kinase)
- STAT3 (signal transducer and activator of transcription 3)
- STIM1 (stromal interaction molecule 1)
- SYNM (synemin)
- SYP (synaptophysin)
- TERT (telomerase reverse transcriptase)
- TGFB1 (transforming growth factor beta 1)
- TGM2 (transglutaminase 2)
- TGM5 (transglutaminase 5)
- TP53 (tumor protein p53)
- TP63 (tumor protein p63)
- TRIM16 (tripartite motif containing 16)
- TSGA10 (testis specific 10)
- TWIST1 (twist family bHLH transcription factor 1)
- VIM (vimentin)
- VWF (von Willebrand factor)
- WIPF2 (WAS/WASL interacting protein family member 2)
- ZEB1 (zinc finger E-box binding homeobox 1)
- ZEB2 (zinc finger E-box binding homeobox 2)
- ZNF148 (zinc finger protein 148)
